Organism: Homo sapiens
Source: DSigDB
Evidence: kinase inhibitor profiling, MRC panel

Targets (1):
- CSNK1D (casein kinase 1 delta): 9.0% of control activity at 25.00uM

Compound: IC261
